Organism: Homo sapiens
Source: Biocyc, Enrichment Map gene sets

Genes (43):
- AANAT (aralkylamine N-acetyltransferase)
- CYP2S1 (cytochrome P450 family 2 subfamily S member 1)
- ACMSD (aminocarboxymuconate semialdehyde decarboxylase)
- NADSYN1 (NAD synthetase 1)
- KYNU (kynureninase)
- ASMT (acetylserotonin O-methyltransferase)
- MAOB (monoamine oxidase B)
- QPRT (quinolinate phosphoribosyltransferase)
- CYP2A6 (cytochrome P450 family 2 subfamily A member 6)
- TPH2 (tryptophan hydroxylase 2)
- ADH1B (alcohol dehydrogenase 1B (class I), beta polypeptide)
- POR (cytochrome p450 oxidoreductase)
- AKR1A1 (aldo-keto reductase family 1 member A1)
- IDO2 (indoleamine 2,3-dioxygenase 2)
- TPH1 (tryptophan hydroxylase 1)
- CYP2C19 (cytochrome P450 family 2 subfamily C member 19)
- SULT1A1 (sulfotransferase family 1A member 1)
- CYP2U1 (cytochrome P450 family 2 subfamily U member 1)
- NMNAT2 (nicotinamide nucleotide adenylyltransferase 2)
- IDO1 (indoleamine 2,3-dioxygenase 1)
- CYP1B1 (cytochrome P450 family 1 subfamily B member 1)
- DHTKD1 (dehydrogenase E1 and transketolase domain containing 1)
- ALDH2 (aldehyde dehydrogenase 2 family member)
- ECHS1 (enoyl-CoA hydratase, short chain 1)
- ADH6 (alcohol dehydrogenase 6 (class V))
- MAOA (monoamine oxidase A)
- SULT1A2 (sulfotransferase family 1A member 2)
- ALDH8A1 (aldehyde dehydrogenase 8 family member A1)
- ACAT1 (acetyl-CoA acetyltransferase 1)
- HAAO (3-hydroxyanthranilate 3,4-dioxygenase)
- KMO (kynurenine 3-monooxygenase)
- TDO2 (tryptophan 2,3-dioxygenase)
- ACAT2 (acetyl-CoA acetyltransferase 2)
- ALDH3A2 (aldehyde dehydrogenase 3 family member A2)
- UGT2B11 (UDP glucuronosyltransferase family 2 member B11)
- GCDH (glutaryl-CoA dehydrogenase)
- SULT1A3 (sulfotransferase family 1A member 3)
- NMNAT3 (nicotinamide nucleotide adenylyltransferase 3)
- AFMID (arylformamidase)
- CYP4X1 (cytochrome P450 family 4 subfamily X member 1)
- CYP1A2 (cytochrome P450 family 1 subfamily A member 2)
- DDC (dopa decarboxylase)
- NMNAT1 (nicotinamide nucleotide adenylyltransferase 1)

Pathway: superpathway of L-tryptophan utilization
Identifier: PWY66-401
